Transcription factor: Setbp1 (SET binding protein 1)
Species: Mus musculus
Database: TFLink, small- and large-scale evidence

Targets (1):
Hoxa10
